Organism: Homo sapiens
Source: Enrichr library GO Biological Process 2026
Set type: genes annotated to a Gene Ontology biological process
Resource: http://www.geneontology.org/

Genes (439):
PPM1A, CSNK1G3, CDK11A, ALOX12B, SUMF2, MSRA, MAP4K1, CDKL3, MAP3K9, JMJD7, NTAQ1, SSH2, SRPK1, FBXW11, KALRN, PTPN14, DYRK2, LIAT1, IVL, STK25, MAP3K11, CDC42BPA, STK3, IKBKB, MACROD1,
FGFR1, DCLK1, ANXA1, NAGPA, DAPK2, CHEK1, BIRC6, PPP2CB, MAP3K6, PTPRB, CTDNEP1, PIK3CD, ST8SIA2, PTPN5, DUSP9, RPS6KA1, PHEX, GAS6, LTK, MTM1, AURKC, COL3A1, MATK, PASK, WNK2,
MAPK4, TPST1, DMPK, PARP4, STK17B, PTPRS, PDPK1, HS3ST5, UBE2D3, STK39, UGCG, PTPRU, CHEK2, UBE2S, RABGGTA, PTPN18, MAML1, PARP1, IRAK2, RPS6KA4, RIOX2, MTMR6, PRKCH, MAPK6, PPP4R2,
PTPRK, BRSK1, METAP1D, MTMR3, CTDP1, MAP4K4, MAP3K8, TGM2, PTPN12, SGK2, FBXL2, CAMK4, TYK2, ERG, STK11, STK38, CTDSP2, PPEF2, MERTK, PHKG2, UBE2M, ZDHHC9, PTEN, RARA, LCMT1,
ST8SIA4, STT3B, AURKA, UBL5, IP6K3, ATE1, TP53RK, UBA52, SERP1, RPS6KA5, RNF7, YWHAZ, FASTK, TBCK, PPP1CA, BMX, ACVR1C, PIM2, ULK1, AURKB, RABGGTB, RBX1, PTPRN2, ROS1, ATG7,
CLK2, PPM1M, PORCN, ATG4C, PRKCI, TLK2, GGCX, EPM2A, ROCK2, SPRR1A, MORC3, EIF2AK4, STT3A, ATG4A, DUSP5, DUSP29, NEK1, LMTK2, MAP4K3, PHKA2, LATS2, AKT1, COQ8A, NEK7, MARK1,
DUSP13B, CLK3, FBXO22, PPP3CC, PAK2, CSNK1G2, STK38L, PRKACA, RNASEL, NEK4, UBL4A, RPN2, PTPRH, LATS1, FBXO2, TESK2, TNNI3K, DYRK3, BAZ1B, NEDD8, STRADA, MAP3K12, DAPK1, SUMF1, SBF1,
CREB1, PLK1, STK17A, ATG4D, PTPN21, USP6, IGFBP3, UBE2I, TTL, TNIK, TGM6, CAMK2B, GSK3B, MTMR7, PPP6C, CDK16, MAK, CDC42BPG, PKN3, TRIOBP, COQ8B, TGM3, MEX3B, HIPK2, FAM20C,
PRKDC, PPM1B, PPP2CA, STK24, MAPK10, PTPN7, NEK11, MAPK1, GMFB, MAST2, OARD1, NUAK1, MAP4K2, PPP2R3B, PRKCA, FN3KRP, UBE2L3, DAPP1, EVPL, UBE2F, MAP3K21, CALCA, GMFG, QPCT, CSTA,
FER, DUSP26, YES1, RYK, MKNK1, BTRC, CCL2, SIK3, NUAK2, TRIB2, CDK11B, TGM5, ERN2, CTBP1, MAPK3, OXSR1, SLC35A1, NEK10, STK10, PICK1, ZAP70, DSP, TSSK6, BRAF, TGM7,
CDC25B, OGFOD1, TPTE, IRAK3, ATG4B, PTPRZ1, MARK3, ABL1, OGA, SRPK2, MAP3K1, TGM4, CCL11, PPP1CB, PTPN9, STK26, PRKCD, WNK3, WNK4, PDXP, CILK1, HIPK1, MAPK8, BCR, PPP2R2A,
AAK1, MACROD2, UBE2L6, CHRM3, FGR, VRK1, JAK1, AKT2, PTPRR, RUNX3, SDHAF2, PTPN13, TXK, SENP8, ST3GAL1, CDK17, FN3K, PPP1R12A, SEPHS1, MMP15, LORICRIN, ERBB2, PDGFB, PPP2R3A, FBXW2,
RAF1, MARK2, CDKL1, PPP3CA, DUSP11, HIPK3, LOXL1, SIK2, ARAF, CSNK1A1, VRK2, CSNK1E, CDC42BPB, MANBA, PLK2, PXK, SIK1, SSH1, CSNK2A3, PLAT, SIRT6, LRRK2, UBA3, CTDSP1, USP25,
NAA80, NEK3, PRKD3, PKN1, EGLN3, NTRK1, F13A1, JMJD4, PIK3R4, ILF3, CSK, UBE2D2, PTPN4, UCHL3, CDC34, RCE1, DUSP12, LOXL2, LIMK1, BAP1, PTPRE, CTTNBP2NL, NEK6, MARK4, PTK6,
PKN2, PRKAG1, ST6GALNAC2, LIMK2, GLYCTK, DCAF1, HASPIN, ADM2, ERN1, PTPRT, PPP4R1, AGA, MINK1, CDK2, PTPN6, STK4, CDC14B, TAOK3, P3H1, CCNE1, MTOR, ADPRH, PRRT1, ATG5, PPP3CB,
APOA1, STRADB, HCST, PADI4, PTPRC, HCK, HHAT, MKNK2, COPS8, TEC, MAPK9, DAPK3, PRKCZ, PRKD2, TNK1, BRSK2, CAMKK2, CHST4, RIOX1, HLCS, PPM1G, WNK1, CAMK2D, LYN, PPM1D,
DYRK1A, PDF, MAP3K20, CDK9, GOLGA7, PINK1, MAST1, SPRR1B, APOA2, ABL2, TBK1, CTH, CSNK1D, CCNA2, MYLK, CPE, COPS2, SNRK, PLK3, B4GALT7, DUSP2, MCRS1, RHBDD1, EPB42, SYK,
LIPT1, LOX, DYRK1B, PRKCB, NLK, PPP1CC, TGM1, JAK2, TLK1, PLPP6, PRKACB, COPS5, MAST3, LIPE

Set: Protein Modification Process (GO:0036211)
